Organism: Homo sapiens
Source: miEAA, miRWalk GO mature

microRNAs (17):
- hsa-miR-99b-5p
- hsa-miR-98-5p
- hsa-miR-19b-3p
- hsa-miR-21-5p
- hsa-miR-1-3p
- hsa-miR-183-5p
- hsa-miR-106a-5p
- hsa-miR-196a-5p
- hsa-miR-93-3p
- hsa-miR-590-3p
- hsa-miR-375-3p
- hsa-miR-9-5p
- hsa-miR-26b-5p
- hsa-miR-335-5p
- hsa-miR-3615
- hsa-miR-34a-5p
- hsa-miR-130b-3p

microRNA set: GO0001917 photoreceptor inner segment
